Organism: Aspergillus nidulans FGSC A4
Source: Gene Ontology annotations
Aspect: biological process
Evidence codes: IBA biological aspect of ancestor; IEA electronic annotation

Genes annotated directly (5):
- ANIA_03657 (exosome catalytic subunit DIS3): involved in, IEA
- ANIA_03812 (exosome non-catalytic core subunit SKI6): involved in, IEA
- ANIA_04617 (exosome non-catalytic core subunit RRP40): involved in, IBA
- ANIA_06244 (exosome non-catalytic core subunit RRP42): involved in, IBA
- ANIA_10348 (oligoribonuclease): involved in, IEA

Genes annotated directly: involved in, IBA; IEA (4):
- ANIA_10406 (exosome non-catalytic core subunit RRP4)
- ANIA_05001 (uncharacterized protein)
- ANIA_11250 (exosome non-catalytic core subunit CSL4)
- ANIA_06111 (exosome non-catalytic core subunit RRP45)

GO term: exonucleolytic trimming to generate mature 3'-end of 5.8S rRNA from tricistronic rRNA transcript (SSU-rRNA, 5.8S rRNA, LSU-rRNA)
Exonucleolytic digestion of a pre-rRNA molecule to generate the mature 3'-end of a 5.8S rRNA molecule derived from an originally tricistronic pre-rRNA transcript that contained the Small Subunit (SSU) rRNA, the 5.8S rRNA, and the Large Subunit (LSU) rRNA in that order from 5' to 3' along the primary transcript.
Identifier: GO:0000467
Parent terms: is a rRNA 3'-end processing; part of maturation of 5.8S rRNA from tricistronic rRNA transcript (SSU-rRNA, 5.8S rRNA, LSU-rRNA)
